BBS10
Homo sapiens, miEAA, NPInter mature

microRNAs (43):
- hsa-miR-1208
- hsa-miR-1305
- hsa-miR-582-3p
- hsa-miR-1252-5p
- hsa-miR-562
- hsa-miR-151a-3p
- hsa-miR-2053
- hsa-miR-494-3p
- hsa-miR-206
- hsa-miR-548i
- hsa-miR-432-3p
- hsa-miR-3125
- hsa-miR-223-3p
- hsa-miR-452-3p
- hsa-miR-548g-3p
- hsa-miR-548c-3p
- hsa-miR-200a-3p
- hsa-miR-1243
- hsa-miR-3182
- hsa-miR-141-3p
- hsa-miR-649
- hsa-miR-548t-5p
- hsa-miR-411-3p
- hsa-miR-1299
- hsa-miR-183-3p
- hsa-miR-548h-5p
- hsa-miR-548x-3p
- hsa-miR-1-3p
- hsa-miR-3171
- hsa-miR-613
- hsa-miR-890
- hsa-miR-548w
- hsa-miR-3120-3p
- hsa-miR-548u
- hsa-miR-548n
- hsa-miR-875-3p
- hsa-miR-4261
- hsa-miR-548b-3p
- hsa-miR-4272
- hsa-miR-577
- hsa-miR-548j-5p
- hsa-miR-561-3p
- hsa-miR-548d-3p
